NONHSAG050075
Homo sapiens, miEAA, NPInter mature

microRNAs (7):
hsa-miR-103a-2-5p, hsa-miR-15b-5p, hsa-miR-16-1-3p, hsa-miR-195-3p, hsa-miR-424-5p, hsa-miR-497-3p, hsa-miR-503-3p
